Relations of Homo sapiens CLSTN1 in MSigDB transcription factor motif sets, through Pathway Commons

CLSTN1 has its expression controlled by ATF2; EGR1; EGR4; FOXF2; FOXO1; FOXO4; MAZ; NFIL3; SP1; SRY; TFDP1.